SOX1
Homo sapiens, miEAA, miRTarBase mature

microRNAs (11):
- hsa-miR-4743-3p
- hsa-miR-335-5p
- hsa-miR-6739-3p
- hsa-miR-4652-3p
- hsa-miR-649
- hsa-miR-4273
- hsa-miR-7156-5p
- hsa-miR-7159-5p
- hsa-miR-576-5p
- hsa-miR-4677-5p
- hsa-miR-3065-5p
